Gene list: hsa-miR-521
Species: Homo sapiens
Database: Enrichr library TargetScan microRNA 2017
Set type: predicted targets of a microRNA
Resource: http://www.targetscan.org/

Genes (423):
LASP1, ARHGEF40, CMBL, MAP9, CFL2, DNAJC5, FAM114A1, NCDN, COIL, RSPO1, TRAF3, GRIK2, RNF152, SH3BP2, SLC1A7, RAB2A, NEU3, TNRC6B, BTNL9, ITPK1, PPP6R3, PAX2, PPP2R2C, BCL2L14, DECR2,
OTUD3, PLEKHA1, OSBPL3, CEP89, RASSF2, HAND2, VSX2, FREM2, SIDT2, DNAH5, ZNF264, RBPMS2, PHB2, HIF1AN, ZC3H12D, DNAJC4, ZNF236, COL4A6, FSTL3, NR1I2, SFMBT2, NCOA2, DHX33, PRKCB, UBL3,
SAMTOR, ZC3H7B, SPDYE5, KRT6A, DCLK1, JADE1, VEZT, LRRC27, ARHGAP23, TMEM139, CRY1, NUTM2A, GALNT2, CLIP2, EYA1, SPOCK2, TNRC6C, RPA1, RHBDL3, PTCH2, TOM1L2, TAFA1, SPIRE1, NKX2-5, COL24A1,
COX19, FOXI2, ASB6, SRD5A3, NPTN, SLC6A20, UBE2R2, PEX10, TGFBR1, UBAC2, SAPCD2, SPATA18, IQSEC1, HOMEZ, SERINC2, MAPK9, IDH2, HIC2, PCDHB13, TMEM107, CENPO, DRC8, PPDPFL, FAM167A, RANGRF,
KDSR, PBLD, WDR1, DST, COL23A1, SSH1, MID1, ANKRD33B, CBFA2T2, HEBP2, PRIMA1, LRP8, ATG2A, ARL1, SOX6, SLC22A3, TMEM125, PFKP, TXNRD3, RNPC3, ZKSCAN2, SLC16A10, FZD4, ELK4, MYO19,
TRIM25, PDPR, NT5DC3, HOXC13, DDX19B, TNFRSF10B, CYB5D1, HOXC11, NSUN5, PI4K2A, SP6, CAMK2B, KDM5D, WDR5, CHMP1B, EFNB2, SPRY3, GRHL2, BCLAF1, ACTR1A, LYNX1, SDK1, ELL, GRIK3, CLASP1,
CHCHD1, TSPAN11, PSTPIP1, PARN, S1PR3, F2R, CERS6, USP6NL, NRG3, CYP4F11, LAMC3, KATNAL1, RASSF1, ZSCAN18, TBX5, CIAO3, KSR2, SLC17A4, ACSF3, SETD7, PANX2, SLC25A48, IGF1R, ESRP2, VGLL4,
ENPP4, TEKT4P2, THAP1, PPIE, CASP10, C20orf144, GPR26, EIF5AL1, SFRP1, CFAP161, ACTC1, TMEM101, ALPK2, HNRNPA2B1, SEL1L3, FZD3, GPSM1, TNRC6A, KIAA0825, NAIP, FHIP2A, ZNF445, CALN1, NCLN, SH2D4B,
SLC45A3, TRIB2, RAB30, SOX11, MAU2, AXIN2, PLD6, KLF13, BRD1, MEGF9, AGAP9, MCTP2, SBNO1, NUCKS1, SLC25A4, H2BC21, NPAS4, GRIA4, MAGEB18, CABLES2, MAFIP, RNF144B, PDE7B, SLC6A19, CRMP1,
KIF5B, MICAL3, SLC39A7, MARF1, ST3GAL1, CXCL12, UBE2G1, NRARP, ICE1, MTDH, GULP1, NFE2L1, INSYN2B, GAREM2, SNX29, ZFP41, SLCO4C1, MSL3, CYRIB, SCN4A, GABPAP1, NINL, ENOSF1, ST8SIA5, RNF44,
MC2R, STAT3, GOT1, LSAMP, RIN2, MX2, PASD1, UBXN10, MRTFB, ZNF25, VAT1L, CENPBD1P, SLC46A3, FAM81A, RPS6KB2, KIAA0753, IPMK, GMEB2, GREM1, SNX6, USP31, PRP4K, RFFL, EOGT, GGACT,
ZZEF1, MECP2, NEU1, NTSR1, MAFB, PXDN, ANKRD50, AKIRIN1, RIMKLA, DAZAP1, ASPH, TMEM201, WIPI2, MYL9, C19orf12, MNX1, CSNK1G1, MLLT1, TMEM47, UBE2E1, PDXK, DIDO1, PHKG2, FAM131B, RBM33,
LINC02897, PDLIM5, RNF121, ADRM1, GRM5, TLL2, NRTN, PTGS1, MOBP, NTSR2, SRL, ZMIZ1, LPL, CEACAM6, CNR1, KCNK5, APPBP2, TECPR2, SLC4A7, DNAAF6, UBN2, ARMCX1, MVB12B, PPP2R3B, DNAAF9,
CRTC1, ATP5F1D, PPARGC1B, TMEM41B, KIAA1614, CAMK2D, ZNF578, LAGE3, MEOX2, CILP2, STX1B, SKAP2, RNGTT, SYK, CSTF2T, GHR, ARHGAP24, ASCC1, CCNE1, DNAH8, CD99L2, PLEKHM3, INSYN2A, SNX1, CRTC3,
LRPAP1, CLASP2, BANP, TENT4A, GPX8, TFAP2C, GOLGA7B, RCOR1, SLC25A34, EVPL, GRIN2A, IL16, ACTBL2, FOXK1, MYT1, PLEKHM1, NTAQ1, NUP50, ALPK3, FAM168B, BMP3, NETO1, OLFML2A, MAST1, CHST15,
WDR82, LTB, C1QL2, PROS1, FAM110B, PSEN1, SLC34A1, EPHA4, WWP2, RER1, ARL4C, KCTD12, SAE1, CISD2, DPP6, EBF1, ARHGAP17, PAX6, DDA1, ZDHHC21, MRPL35, MARK4, ADGRG5, STS, CD2BP2,
GALNT10, MED22, PHF24, AP4S1, MACF1, BTBD3, PCGF3, ZBED4, TSPAN14, PIP4K2B, UNC80, INPP5B, ZNF182, SBK1, ELOVL2, IRAK2, ZNF106, FGF13, HINT3, CACUL1, GRIA1, IDS, DSP
